Gene set: GOBP_REGULATION_OF_NUCLEOCYTOPLASMIC_TRANSPORT
Species: Homo sapiens
Database: MSigDB 2026.2.Hs, GO biological process
Description: regulation of nucleocytoplasmic transport
Exact source: GO:0046822

Members (99):
AAAS, AKAP8L, AKT1, ALKBH5, ANP32B, APOD, BAG3, BARD1, BMP4, CABP1, CAMK1, CD36, CDH1, CDK1, CDKN2A, CHP1, CHP2, CPSF6, DDX39A, DHX9, DMAP1, ECT2, EFCAB7, EMD, EP300,
FAM170A, FAM76B, FERMT1, FLNA, FRAT1, GAS6, GSK3B, HCLS1, HDAC3, HHEX, HSP90AA1, HYAL2, IFI27, IL1B, IPO5, IWS1, JAK2, JUP, KHDRBS1, LEP, LINC01134, MAVS, MDFIC, MDM2, MLLT6,
MX2, NCBP2, NEAT1, NEDD4, NFKBIA, NRDE2, NSUN2, NUP153, NUP214, NUP58, PARK7, PIK3R1, PIK3R2, PRKCD, PRKD1, PRP4K, PTPN14, RAB23, RAN, RANGAP1, RAPGEF3, RBM10, RBM22, RBM4, RIOK2,
SETD2, SFN, SIRT6, SIRT7, SMAD3, SP100, SUFU, SUMO1, TARDBP, TGFB1, TMEM53, TPR, TRIM28, UBR5, UFM1, UHMK1, WNK1, XBP1, XPO4, YWHAB, YWHAE, ZC3H12A, ZIC1, ZPR1
